# hsa-miR-181a-5p (part 1 of 3)

Organism: Homo sapiens
Source: DIANA-TarBase v9

Targets supported by CLASH (1):
- TMEM192 (transmembrane protein 192)

Targets supported by CLASH, HITS-CLIP (1):
TEAD4

Targets supported by CLASH, HITS-CLIP, PAR-CLIP (1):
- MGAT5 (alpha-1,6-mannosylglycoprotein 6-beta-N-acetylglucosaminyltransferase)

Targets supported by CLASH, HITS-CLIP, qCLASH (1):
HOOK3

Targets supported by CLASH, qCLASH (1):
MT-ND2

Targets supported by Chimeric fragments (16):
- HOXA9 (homeobox A9)
- MCM3AP (minichromosome maintenance complex component 3 associated protein)
- NIP7 (nucleolar pre-rRNA processing protein NIP7)
- NLN (neurolysin)
- PELI2 (pellino E3 ubiquitin protein ligase family member 2)
- PNMA2 (PNMA family member 2)
- PRNP (prion protein (Kanno blood group))
- RAB5B (RAB5B, member RAS oncogene family)
- RPRM (reprimo, TP53 dependent G2 arrest mediator homolog)
- RTL6 (retrotransposon Gag like 6)
- SIVA1 (SIVA1 apoptosis inducing factor)
- STARD7 (StAR related lipid transfer domain containing 7)
- TBC1D13 (TBC1 domain family member 13)
- TBCEL (tubulin folding cofactor E like)
- TMEM170B (transmembrane protein 170B)
- TWIST1 (twist family bHLH transcription factor 1)

Targets supported by Chimeric fragments, HITS-CLIP (46):
- AEN (apoptosis enhancing nuclease)
- AMOTL1 (angiomotin like 1)
- ARIH1 (ariadne RBR E3 ubiquitin protein ligase 1)
- ATP8B2 (ATPase phospholipid transporting 8B2)
- BCAT1 (branched chain amino acid transaminase 1)
- CALCOCO2 (calcium binding and coiled-coil domain 2)
- CPEB2 (cytoplasmic polyadenylation element binding protein 2)
- DNM1L (dynamin 1L)
- EXOC5 (exocyst complex component 5)
- FAABTP (fatty acid amide binding transmembrane protein)
- FRS2 (fibroblast growth factor receptor substrate 2)
- FZD6 (frizzled class receptor 6)
- HNRNPR (heterogeneous nuclear ribonucleoprotein R)
- LEPROT (leptin receptor overlapping transcript)
- MAP3K7 (mitogen-activated protein kinase kinase kinase 7)
- MEX3A (mex-3 RNA binding family member A)
- MMGT1 (membrane magnesium transporter 1)
- NUP155 (nucleoporin 155)
- PAFAH1B1 (platelet activating factor acetylhydrolase 1b regulatory subunit 1)
- PDE12 (phosphodiesterase 12)
- PLAG1 (PLAG1 zinc finger)
- POPDC1 (popeye domain cAMP effector 1)
- POU2F1 (POU class 2 homeobox 1)
- PPP1R12A (protein phosphatase 1 regulatory subunit 12A)
- PPP2R3A (protein phosphatase 2 regulatory subunit B''alpha)
- PRKAA2 (protein kinase AMP-activated catalytic subunit alpha 2)
- RAPGEF6 (Rap guanine nucleotide exchange factor 6)
- RFX7 (regulatory factor X7)
- RGMB (repulsive guidance molecule BMP co-receptor b)
- RNF20 (ring finger protein 20)
- SDE2 (spliceosome associated SDE2)
- SF3B3 (splicing factor 3b subunit 3)
- SRSF1 (serine and arginine rich splicing factor 1)
- SYAP1 (synapse associated protein 1)
- TSPYL1 (TSPY like 1)
- UBE2G1 (ubiquitin conjugating enzyme E2 G1)
- USP14 (ubiquitin specific peptidase 14)
- USP34 (ubiquitin specific peptidase 34)
- WTAP (WT1 associated protein)
- WWC1 (WW and C2 domain containing 1)
- ZNF146 (zinc finger protein 146)
- ZNF160 (zinc finger protein 160)
- ZNF30 (zinc finger protein 30)
- ZNF606 (zinc finger protein 606)
- ZNF711 (ZFX family zinc finger ZNF711)
- ZNF829 (zinc finger protein 829)

Targets supported by Chimeric fragments, HITS-CLIP, Luciferase Reporter Assay, Microarrays, PAR-CLIP (1):
- GATA6 (GATA binding protein 6)

Targets supported by Chimeric fragments, HITS-CLIP, Luciferase Reporter Assay, Western Blot, qPCR (1):
- BCL2 (BCL2 apoptosis regulator)

Targets supported by Chimeric fragments, HITS-CLIP, Microarrays, PAR-CLIP (4):
BTBD3, CPOX, DEK, ZNF268

Targets supported by Chimeric fragments, HITS-CLIP, Microarrays, PAR-CLIP, qCLASH (1):
ZNF180

Targets supported by Chimeric fragments, HITS-CLIP, Microarrays, qCLASH (1):
CCDC6

Targets supported by Chimeric fragments, HITS-CLIP, PAR-CLIP (72):
AKIRIN2, ANKLE2, ARL5B, CALR, CCDC88C, CCP110, CDC50A, CEP120, CEP97, CSNK1G1, ERO1A, EYA3, GPBP1, GRB2, GTSE1, HIPK3, HNRNPF, HSPA8, ID4, KATNAL1, MAP3K2, MAPK1IP1L, MLEC, MTF2, NCOA3,
NHLRC3, NOTCH2, ORMDL3, PATL1, PDLIM5, PNISR, POC1B-GALNT4, PPA1, PRR14L, PRRG4, PUM1, RBM22, RBM26, RLIM, RNF145, RORA, RPS14, RRP1B, RRP36, SLAIN2, SNX14, SOWAHA, SOX4, SPECC1L, SPEN,
SSH2, SSX2IP, TGIF2, TNRC6B, TOB1, TULP4, UHMK1, USP22, USP42, USP7, ZBTB4, ZC3H12C, ZCCHC9, ZFP69, ZNF14, ZNF443, ZNF567, ZNF573, ZNF607, ZNF622, ZNF776, ZNF780A

Targets supported by Chimeric fragments, HITS-CLIP, PAR-CLIP, qCLASH (13):
ZIC2 KMT2C ZBTB35 ZNF700 CDADC1 EMC2 ZNF136 DCBLD2 ZNF101 GNAI3 PTBP3 UBE2Z ZNF823

Targets supported by Chimeric fragments, Luciferase Reporter Assay, PAR-CLIP (1):
DDX3X

Targets supported by Chimeric fragments, PAR-CLIP (14):
ARID1A, BEND4, C1orf52, DCAF7, DPY30, GBP3, JCAD, SDC2, SRSF2, ZBED5, ZIC5, ZNF37A, ZNF384, ZNF516

Targets supported by Chimeric fragments, qCLASH (3):
DCTN4, PAQR3, RAB18

Targets supported by HITS-CLIP (4195):
A2M, AAK1, AAMP, AARS1, AARS2, AARSD1, AASDHPPT, AASS, ABAT, ABCA1, ABCA6, ABCB8, ABCB9, ABCC1, ABCC5, ABCD3, ABCD4, ABCE1, ABCF2, ABCF2-H2BK1, ABHD10, ABHD13, ABHD15, ABHD16A, ABHD17B,
ABI1, ABI2, ABI3BP, ABL2, ABRAXAS2, ABTB2, ABTB3, AC104389.5, ACAA2, ACACA, ACACB, ACAT1, ACBD5, ACER3, ACLY, ACO1, ACO2, ACOT4, ACOT7, ACOX1, ACOX3, ACSF2, ACSL1, ACSL5, ACSL6,
ACTN2, ACTR3B, ACTR8, ACVR1B, ACYP1, ADAM10, ADAM12, ADAM19, ADAM22, ADAM23, ADAM9, ADAMTS1, ADAMTS19, ADAMTS2, ADAMTS8, ADAMTS9, ADAMTSL1, ADARB1, ADCK1, ADCY1, ADCY2, ADCY3, ADCY6, ADCYAP1, ADD3,
ADGRA3, ADGRB3, ADGRF5, ADGRG1, ADGRG6, ADGRL2, ADGRL3, ADGRV1, ADH5, ADHFE1, ADIPOR2, ADM, ADNP2, ADORA2B, AEBP2, AFAP1, AFDN, AFF1, AFF2, AFF3, AFG3L2, AFP, AGBL5, AGFG1, AGGF1,
AGL, AGO1, AGO4, AGPAT1, AGPAT4, AGPAT5, AGPS, AGRN, AGT, AGTPBP1, AGTRAP, AHCTF1, AHCYL1, AHCYL2, AHSA1, AIFM1, AIMP1, AIP, AJUBA, AK9, AKAP6, AKAP9, AKIP1, AKIRIN1, AKNA,
AKR1C4, AKR7A3, AKT1, AKTIP, ALB, ALCAM, ALDH16A1, ALDH18A1, ALDH1L2, ALDH2, ALDH6A1, ALDOA, ALG10B, ALG9, ALK, ALS2CL, ALX4, ALYREF, AMBRA1, AMER2, AMFR, AMIGO1, AMMECR1L, ANAPC1, ANAPC13,
ANAPC16, ANGEL1, ANGPT1, ANK2, ANK3, ANKH, ANKIB1, ANKMY2, ANKRA2, ANKRD10, ANKRD2, ANKRD26, ANKRD30B, ANKRD40, ANKRD42, ANKRD55, ANLN, ANO3, ANO4, ANOS1, ANP32A, ANP32E, ANPEP, ANXA7, AP2S1,
AP3B1, AP3M1, AP3M2, AP3S2, AP4E1, AP5M1, APBA1, APBB1, APBB1IP, APC, APEH, APEX1, API5, APLNR, APMAP, APOA1, APOB, APOL2, APOOL, APPL2, AR, ARAP2, ARFGEF2, ARFIP1, ARFRP1,
ARGLU1, ARHGAP11A-SCG5, ARHGAP11B, ARHGAP12, ARHGAP17, ARHGAP21, ARHGAP24, ARHGAP35, ARHGAP39, ARHGAP42, ARHGAP44, ARHGAP45, ARHGEF10, ARHGEF11, ARHGEF17, ARHGEF26, ARHGEF28, ARHGEF33, ARHGEF40, ARHGEF7, ARID4A, ARID4B, ARID5B, ARL1, ARL10,
ARL13B, ARL3, ARL6IP5, ARMC1, ARMC10, ARMCX2, ARMCX3, ARNT, ARNT2, ARPC1A, ARPC1B, ARPC5L, ARPIN-AP3S2, ARPP19, ARPP21, ARRDC3, ARRDC4, ARSJ, ARSK, ART3, ARX, ASAH1, ASAP1, ASB1, ASB7,
ASCC3, ASPH, ASPM, ASPNAT, ASXL3, ATAD2B, ATE1, ATF1, ATF2, ATF4, ATF5, ATG12, ATG2A, ATG2B, ATG3, ATG4A, ATG7, ATG9A, ATIC, ATL3, ATN1, ATP10D, ATP11A, ATP11B, ATP13A1,
ATP1A2, ATP1B2, ATP1B3, ATP2A3, ATP2B1, ATP2B2, ATP2B4, ATP2C1, ATP5PD, ATP5PO, ATP6AP1, ATP6AP2, ATP6V0A2, ATP6V0D1, ATP6V1A, ATP6V1C1, ATP6V1E1, ATP6V1G2-DDX39B, ATP7A, ATP8A2, ATP8B1, ATP9A, ATP9B, ATPAF2, ATR,
ATRN, ATRNL1, ATXN1, ATXN10, ATXN7, ATXN7L3, AUH, AUTS2, AVIL, AZI2, B3GALNT1, B3GAT1, B3GNT2, B4GALT4, B4GALT6, B4GAT1, BABAM2, BACH2, BAG5, BAK1, BARD1, BBC3, BBIP1, BBLN, BBS10,
BBS12, BBS2, BBX, BCAP31, BCAS1, BCAS2, BCAT2, BCL11B, BCL6, BCOR, BECN1, BEND3, BEX2, BEX4, BHLHE22, BHLHE41, BICD1, BICDL1, BICRA, BIN1, BIRC2, BIRC6, BIVM, BIVM-ERCC5, BLMH,
BLTP1, BLTP3A, BLZF1, BMP2K, BMPER, BMPR1A, BMPR2, BNIP2, BOD1, BOD1L1, BOP1, BORCS5, BPHL, BRAP, BRCC3, BRD10, BRD7, BRD8, BRF2, BRI3BP, BRINP3, BRIX1, BRMS1, BRWD3, BSN,
BTAF1, BTBD1, BTBD7, BTBD8, BTF3L4, BTN2A2, BTN3A3, BTRC, BUB1, BUB1B, C14orf119, C17orf58, C1orf116, C1orf198, C1orf21, C1orf216, C1orf226, C1orf50, C1orf53, C20orf96, C21orf91, C2orf72, C4orf50, C5, C5orf15,
C5orf24, C8orf44-SGK3, C9orf40, C9orf72, CA2, CA8, CAB39, CAB39L, CABIN1, CABLES1, CABYR, CACHD1, CACNA1B, CACNA1C, CACNA1D, CACNA2D1, CACNA2D2, CACNA2D3, CACNB2, CACNB4, CADM2, CADM3, CADPS, CALCB, CALD1,
CALHM6, CAMK1D, CAMK2N1, CAMKK1, CAMKV, CAPN15, CAPNS1, CARD10, CARF, CARMIL2, CASC3, CASD1, CASK, CASKIN1, CASP2, CASP6, CASQ2, CASTOR1, CASTOR2, CAT, CAV1, CAVIN3, CBFA2T3, CBLB, CBLL1,
CBLN1, CBR4, CBX5, CBX6, CC2D1A, CC2D2A, CCAR1, CCDC112, CCDC117, CCDC125, CCDC134, CCDC138, CCDC142, CCDC144A, CCDC148, CCDC170, CCDC171, CCDC184, CCDC28A, CCDC50, CCDC66, CCDC68, CCDC71L, CCDC77, CCDC82,
CCDC85A, CCDC9, CCDC92, CCDC9B, CCL7, CCN2, CCN3, CCNA2, CCNE1, CCNE2, CCNI, CCNT2, CCNY, CCSAP, CCSER2, CCT4, CCT6A, CCT8, CD47, CD59, CD63, CD83, CDAN1, CDC123, CDC16,
CDC42BPA, CDC42BPB, CDC42SE1, CDC42SE2, CDC5L, CDC7, CDCA7L, CDCP1, CDH1, CDH10, CDH11, CDH12, CDH13, CDH18, CDH20, CDH22, CDH3, CDH4, CDH6, CDH9, CDIN1, CDIP1, CDK12, CDK14, CDK19,
CDK5, CDK5R1, CDK5RAP3, CDKL2, CDKN3, CDON, CDS1, CDV3, CDYL, CEACAM6, CEBPA, CEBPZOS, CECR2, CELF2, CELF3, CELF4, CELSR1, CEMIP, CENPC, CENPI, CENPN, CENPV, CEP15, CEP192, CEP290,
CEP295, CEP41, CEP43, CEP55, CEP68, CEP72, CEP78, CEP83, CEP89, CEP95, CERK, CERS5, CERS6, CERT1, CETN2, CETN3, CFAP44, CFAP57, CFH, CFTR, CGNL1, CHAC1, CHCHD7, CHD6, CHD8,
CHI3L2, CHIC1, CHKA, CHM, CHMP6, CHPT1, CHST1, CHST11, CHST12, CHST2, CHURC1-FNTB, CIC, CIPC, CIRBP, CIRSR, CISD1, CITED2, CKAP5, CLASP2, CLCC1, CLCN2, CLCN3, CLCN4, CLCN5, CLDN1,
CLDN10, CLIP4, CLMN, CLMP, CLOCK, CLPTM1L, CLSTN2, CLU, CLVS1, CLVS2, CLYBL, CMTM6, CMTM7, CMTM8, CMTR1, CNDP1, CNIH4, CNKSR2, CNN2, CNN3, CNNM1, CNOT11, CNOT2, CNOT6L, CNOT7,
CNOT8, CNP, CNR1, CNTN1, CNTN3, CNTN4, CNTNAP1, CNTNAP2, CNTNAP4, CNTNAP5, COASY, COBLL1, COCH, COL15A1, COL16A1, COL1A2, COL25A1, COL3A1, COL4A1, COL4A6, COL5A1, COL5A3, COL6A3, COMMD3-BMI1, COMMD8,
COMT, COPA, COPB2, COPG1, COPG2, COPRS, COQ10B, COQ3, COQ5, CORO1C, CORO2B, COX19, COX5A, COX6A1, COX7B, CP, CPE, CPEB3, CPLANE1, CPLX2, CPNE1, CPNE2, CPNE3, CPNE8, CPS1,
CPSF3, CPSF4, CPT2, CPVL, CRACD, CRACDL, CRACR2A, CRAMP1, CRB1, CRBN, CREB3, CREB3L2, CRELD1, CRELD2, CREM, CRIPT, CRISPLD2, CRLF3, CRNKL1, CROT, CRTAC1, CRTAP, CRTC3, CRY1, CRY2,
CRYL1, CSF1R, CSGALNACT2, CSK, CSMD1, CSMD3, CSNK1D, CSNK2A1, CSNK2B, CSPG5, CSRNP2, CSRNP3, CSTF2, CTDSP1, CTHRC1, CTIF, CTNNA3, CTNNBIP1, CTR9, CTSD, CTSF, CTSL, CTSO, CTSS, CTTNBP2,
CUL2, CUL3, CUL4A, CUL4B, CUX1, CWC22, CWC25, CWF19L2, CXCL10, CXCL2, CXCL3, CXXC1, CXXC5, CYB561A3, CYB5R4, CYFIP2, CYLD, CYP20A1, CYP26B1, CYP2C8, CYP2U1, CYP46A1, CYRIA, DAAM1, DAAM2,
DAGLA, DARS1, DAZAP1, DBNDD2, DBT, DCAF1, DCAF11, DCAF16, DCAF4, DCAF5, DCAF6, DCAF8, DCC, DCK, DCLK1, DCLK2, DCLRE1A, DCN, DCP1A, DCP1B, DCTN1, DCTN5, DCUN1D1, DCUN1D3, DCUN1D4,
DCUN1D5, DCX, DCXR, DDAH1, DDB1, DDHD2, DDR1, DDR2, DDX1, DDX20, DDX23, DDX41, DDX42, DDX46, DDX50, DDX52, DDX55, DDX60L, DECR1, DEGS1, DEGS2, DELE1, DEMA1, DENND11, DENND2C,
DENND4A, DENND4B, DENND4C, DENND6A, DENR, DEPDC7, DEPTOR, DERPC, DES, DESI1, DESI2, DET1, DGKB, DGKG, DGKH, DGKI, DHCR24, DHODH, DHRS4, DHRS7, DHTKD1, DHX29, DHX35, DHX36, DHX57,
DHX8, DHX9, DIAPH2, DIAPH3, DIP2C, DIS3L, DISP2, DISP3, DLAT, DLC1, DLEC1, DLG1, DLG2, DLGAP1, DLGAP2, DLK2, DLX1, DMXL1, DMXL2, DNAAF2, DNAH11, DNAH14, DNAH2, DNAH9, DNAI3,
DNAI7, DNAJA3, DNAJB1, DNAJB14, DNAJB5, DNAJC1, DNAJC10, DNAJC12, DNAJC16, DNAJC18, DNAJC2, DNAJC21, DNAJC24, DNAJC27, DNAJC30, DNAJC5, DNAJC6, DNAJC8, DNAL1, DNER, DNHD1, DNM3, DNMBP, DOCK10, DOCK11,
DOCK2, DOCK4, DOCK7, DOCK8, DOK5, DOLK, DOP1A, DOP1B, DORIP1, DPF1, DPF3, DPP10, DPP3, DPP6, DPP8, DPY19L3, DPY19L4, DPYSL3, DPYSL5, DRC11L, DRC4, DRD1, DROSHA, DRP2, DSC2,
DSCAM, DSCAML1, DTNA, DTNB, DTWD1, DTX3, DTX3L, DUS4L-BCAP29, DUSP19, DUSP3, DUSP4, DVL2, DVL3, DYM, DYNC2I1, DYNLRB1, DYNLT1, DYNLT2B, DYNLT3, DYRK1A, DYRK2, DZANK1, DZIP3, E2F3, E2F4,
EAF1, EARS2, EBF1, ECD, ECHDC1, ECHDC2, ECHS1, ECI1, ECI2, ECPAS, EDEM1, EDEM3, EDN3, EDNRA, EEA1, EEF1AKMT2, EEF2K, EFEMP1, EFEMP2, EFHC1, EFNA1, EFNA5, EFNB2, EFR3A, EFR3B,
EGFL6, EGLN1, EGLN2, EGR3, EHBP1, EHBP1L1, EHD1, EHD3, EHD4, EHF, EHHADH, EHMT1, EHMT2, EID3, EIF1AD, EIF1AY, EIF1B, EIF2A, EIF2AK1, EIF2AK4, EIF2S1, EIF2S3, EIF3J, EIF3M, EIF4E,
EIF4E3, EIF4EBP2, EIF4G3, EIF5A2, EIF5B, ELAPOR2, ELAVL3, ELF1, ELF2, ELFN2, ELK3, ELL2, ELMO1, ELMOD1, ELMOD2, ELOVL1, ELOVL2, ELOVL7, ELP1, ELP6, EMB, EMC3, EMC8, EMC9, EMG1,
EMILIN2, EMILIN3, EML5, EMP1, EMP2, EMSY, ENC1, ENDOV, ENOPH1, ENOX1, ENOX2, ENPP1, ENPP5, ENSG00000167774, ENSG00000173867, ENSG00000196826, ENSG00000197991, ENSG00000198211, ENSG00000241489, ENSG00000243696, ENSG00000248751, ENSG00000249209, ENSG00000254553, ENSG00000255330, ENSG00000255339,
ENSG00000255508, ENSG00000255872, ENSG00000256206, ENSG00000256500, ENSG00000256646, ENSG00000256825, ENSG00000257065, ENSG00000257390, ENSG00000257767, ENSG00000257921, ENSG00000258466, ENSG00000258529, ENSG00000258653, ENSG00000258790, ENSG00000258989, ENSG00000259522, ENSG00000259529, ENSG00000259753, ENSG00000260342, ENSG00000261611, ENSG00000261732, ENSG00000262660, ENSG00000263020, ENSG00000264058, ENSG00000264187,
ENSG00000266302, ENSG00000267120, ENSG00000267179, ENSG00000267228, ENSG00000267261, ENSG00000267561, ENSG00000267618, ENSG00000268173, ENSG00000268790, ENSG00000269590, ENSG00000269693, ENSG00000271741, ENSG00000272647, ENSG00000272772, ENSG00000272897, ENSG00000272916, ENSG00000273088, ENSG00000273167, ENSG00000273217, ENSG00000273259, ENSG00000273398, ENSG00000275163, ENSG00000281039, ENSG00000282034, ENSG00000283201,
ENSG00000283228, ENSG00000283321, ENSG00000283515, ENSG00000283761, ENSG00000283765, ENSG00000284057, ENSG00000284292, ENSG00000284461, ENSG00000284820, ENSG00000285000, ENSG00000285130, ENSG00000285238, ENSG00000285253, ENSG00000285330, ENSG00000285547, ENSG00000285641, ENSG00000285708, ENSG00000285779, ENSG00000285791, ENSG00000285827, ENSG00000285837, ENSG00000285839, ENSG00000285854, ENSG00000285942, ENSG00000285943,
ENSG00000285982, ENSG00000285991, ENSG00000286001, ENSG00000286098, ENSG00000286132, ENSG00000286235, ENSG00000286239, ENSG00000287856, ENSG00000288258, ENSG00000288550, ENSG00000288640, ENSG00000288674, ENSG00000288683, ENSG00000288684, ENSG00000288698, ENSG00000288699, ENSG00000288721, ENSG00000288725, ENSG00000288841, ENSG00000289517, ENSG00000289685, ENSG00000289694, ENSG00000289695, ENSG00000289697, ENSG00000289720,
ENSG00000289724, ENSG00000290146, ENSG00000290183, ENSG00000290315, ENSG00000291239, ENSG00000291240, EOGT, EPAS1, EPB41L1, EPB41L2, EPB41L3, EPB41L4B, EPB41L5, EPC1, EPCAM, EPG5, EPHA3, EPHA4, EPHA6, EPHA7, EPHB1, EPHB2, EPHB4, EPN2, EPPK1,
EPS15, ERAP1, ERBB2, ERBB3, ERBB4, ERC2, ERCC3, ERCC6, ERCC6L2, ERG, ERG28, ERGIC1, ERI3, ERLIN1, ERLIN2, ERMARD, ERMN, ESR1, ESRP1, ESRRG, ESYT1, ESYT2, ESYT3, ETAA1, ETFDH,
ETS2, ETV5, EVC2, EVI2A, EVI5, EWSR1, EXOC1, EXOC2, EXOC6, EXOC6B, EXOC8, EXPH5, EZH1, EZH2, F5, FABP1, FAF1, FAF2, FAHD2A, FAIM, FAM107B, FAM111A, FAM114A1, FAM114A2, FAM120A,
FAM120AOS, FAM120B, FAM120C, FAM124A, FAM131B, FAM133A, FAM135A, FAM135B, FAM13B, FAM168A, FAM168B, FAM171A2, FAM177A1, FAM181A, FAM193A, FAM199X, FAM204A, FAM20B, FAM20C, FAM219B, FAM241A, FAM3C, FAM43A, FAM47E-STBD1, FAM53B,
FAM76B, FAM91A1, FANCA, FANCB, FANCD2, FANCI, FANCL, FASTKD2, FAT3, FAT4, FAXC, FBLN1, FBLN5, FBLN7, FBN2, FBXL19, FBXL20, FBXL5, FBXL7, FBXO21, FBXO22, FBXO3, FBXO30, FBXO38, FBXO41,
FBXO42, FBXO43, FBXO44, FBXO46, FBXO48, FBXO7, FBXO8, FBXO9, FBXW11, FBXW4, FBXW7, FCHO2, FDFT1, FECH, FEM1C, FER, FERMT2, FERMT3, FGF1, FGF12, FGF13, FGF14, FGF2, FGF9, FGFR1OP2,
FGFR2, FHDC1, FHIP1A, FHIP2A, FIBCD1, FIGNL2, FILIP1, FIP1L1, FIS1, FIZ1, FKBP4, FKTN, FLCN, FLG2, FLII, FLRT2, FLRT3, FLVCR1, FMC1-LUC7L2, FMN1, FMR1, FNBP1, FNDC3A, FNDC4, FNTB,
FOLH1, FOSB, FOXA1, FOXC1, FOXG1, FOXJ3, FOXO3B, FOXP2, FOXP4, FOXQ1, FRAS1, FRK, FRMD4A, FRMD6, FRMD8, FRRS1L, FRY, FRYL, FST, FUBP1, FUCA2, FURIN, FUS, FUT1, FUT8,
FUT9, FXN, FYB1, FYCO1, FYRD1, FZD3, FZD4, FZD5, G2E3, GAB1, GABARAPL1, GABARAPL2, GABBR1, GABBR2, GABPA, GABPB1, GABPB2, GABRA1, GABRA2, GABRA4, GABRB2, GABRB3, GAD1, GAD2, GALNT1,
GALNT10, GALNT11, GALNT13, GALNT16, GALNT4, GALNT5, GALNT8, GAN, GAREM1, GAS1, GAS2L1, GAS2L3, GAS7, GATA3, GATAD1, GATB, GATD1, GATM, GBA2, GBF1, GCC2, GCN1, GCNT4, GCOM1, GDA,
GDAP2, GDI1, GDPD1, GDPGP1, GEMIN4, GEMIN7, GEMIN8, GEN1, GET3, GFM2, GFOD1, GFPT1, GFRA1, GGA2, GGCT, GGCX, GGPS1, GGT7, GHR, GID4, GIGYF2, GIMAP1, GIN1, GJA5, GK5,
GLB1, GLB1L, GLCE, GLG1, GLI3, GLIS3, GLOD4, GLP1R, GLRA2, GLRA3, GLRB, GLTP, GLUD1, GLUD2, GLYCTK, GMCL1, GMEB1, GMPR2, GMPS, GNAI1, GNAL, GNAQ, GNAS, GNB2, GNB4,
GNE, GNL2, GNL3L, GNPAT, GNPDA1, GOLGA5, GOLGA6L4, GOLGA6L9, GOLGA7, GOLGA7B, GOLGA8A, GOLGA8H, GOLIM4, GOLM2, GOLPH3, GOLT1B, GOPC, GOSR1, GOT1L1, GPATCH1, GPATCH11, GPATCH2, GPATCH2L, GPC3, GPCPD1,
GPD1, GPHN, GPM6A, GPM6B, GPNMB, GPR135, GPR137C, GPR157, GPR158, GPR176, GPR180, GPR22, GPR37L1, GPR63, GPR75, GPR88, GPRASP3, GPSM1, GPSM2, GPX1, GPX3, GPX8, GRAMD2B, GRAMD4, GRB10,
GREB1, GREM1, GRHL2, GRHPR, GRIA1, GRIA2, GRIA3, GRID2, GRIK3, GRIN1, GRIN2A, GRIN2B, GRK4, GRK5, GRM1, GRM3, GRM5, GRPEL2, GSK3B, GSN, GSPT1, GSPT2, GSR, GSTM3, GSTP1,
GTF2E1, GTF2E2, GTF2H1, GTF2H3, GTF3C1, GTF3C2, GTF3C4, GTF3C6, GTPBP1, GTPBP10, GUCY1A1, GUCY1B1, GUF1, GUSB, GYG1, GYS1, H2AJ, H3-5, H3C4, H4C11, H4C12, H4C13, H4C15, H4C16, H4C6,
HABP4, HACE1, HADHA, HADHB, HAND2, HARS2, HAS2, HASPIN, HAT1, HAUS6, HCFC2, HCN1, HDAC1, HDAC11, HDAC4, HDAC6, HDAC9, HDGFL3, HDHD2, HDHD5, HEATR1, HEATR3, HEATR5A, HEATR5B, HEATR6,
HECA, HECTD2, HECTD4, HECW1, HECW2, HEG1, HELQ, HELZ, HERC1, HERC5, HERC6, HERPUD2, HES5, HGF, HGSNAT, HHIP, HIBADH, HIF1AN, HIGD2A, HILPDA, HIP1, HIP1R, HIVEP1, HIVEP2, HJURP,
HK2, HLA-DRB5, HLF, HLTF, HMCES, HMCN1, HMG20A, HMGB1, HMGCLL1, HMGCS1, HMGXB3, HMGXB4, HMOX2, HNMT, HNRNPA0, HNRNPA3, HNRNPD, HNRNPK, HNRNPM, HNRNPUL2-BSCL2, HOMER1, HOOK1, HOXA1, HOXD1, HOXD8,
HP, HP1BP3, HPS3, HPS5, HPSE, HRC, HRH2, HRK, HS2ST1, HS6ST3, HSBP1L1, HSD11B1, HSD17B10, HSD17B6, HSD17B7, HSF2, HSPA13, HSPA1L, HSPA2, HSPB8, HSPD1, HSPG2, HTATIP2, HTATSF1, HTR1A,
HTR2A, HTT, HVCN1, HYLS1, HYOU1, HYPK, IBTK, ICAM1, ICE1, ID2, IDE, IER3, IFFO1, IFI16, IFI30, IFIH1, IFIT1, IFITM10, IFNAR1, IFNAR2-IL10RB, IFT140, IFT22, IFT46, IFT52, IFT70A,
IFT80, IFT81, IGDCC3, IGFBP7, IGFBPL1, IGSF3, IGSF9B, IKZF2, IKZF3, IL12A, IL13RA1, IL15RA, IL17RD, IL21R, IL27RA, IL34, IL6ST, IMMT, IMPA1, IMPACT, INA, INHBB, INIP, INPP4B, INPP5B,
INPP5F, INTS10, INTS14, INTS2, INTS6, INTS7, INTS8, INTU, IP6K1, IPMK, IPO11, IPO13, IPO8, IPPK, IQCF6, IQCN, IQGAP2, IQSEC1, IRF2BP1, IRF2BPL, IRF9, IRGQ, ISCA1, ISY1, ISY1-RAB43,
ITCH, ITFG1, ITGA2, ITGA6, ITGA7, ITGA9, ITGAV, ITGB1BP2, ITGB2, ITGB3, ITGB8, ITGBL1, ITIH2, ITIH4, ITIH5, ITIH6, ITPR2, ITPRIP, ITPRIPL2, ITSN1, ITSN2, JADE3, JAG1, JAK2, JOSD1,
JTB, KALRN, KANK1, KANSL2, KANSL3, KAT6A, KAT6B, KBTBD11, KBTBD11-OT1, KBTBD12, KBTBD6, KBTBD8, KCNA1, KCNA3, KCNA4, KCNAB2, KCNB2, KCNC2, KCND2, KCNH3, KCNH7, KCNIP4, KCNJ10, KCNJ12, KCNJ3,
KCNJ9, KCNK10, KCNK2, KCNK3, KCNK5, KCNMA1, KCNN2, KCNN4, KCNQ3, KCNRG, KCNT1, KCTD10, KCTD12, KCTD8, KCTD9, KDM1A, KDM1B, KDM2B, KDM3A, KDM4C, KDM5C, KDM5D, KDM6A, KHDC1, KHDRBS3,
KHNYN, KIAA0319, KIAA0319L, KIAA0408, KIAA0586, KIAA0753, KIAA1191, KIAA1549, KIAA1549L, KIAA1755, KIAA1958, KIAA2013, KIDINS220, KIF11, KIF13A, KIF16B, KIF1A, KIF1B, KIF20B, KIF21B, KIF23, KIF24, KIF26B, KIF27, KIF3A,
KIF5A, KIF5B, KIF5C, KIRREL1, KIT, KLC1, KLF10, KLF12, KLF15, KLF3, KLF7, KLF9, KLHDC1, KLHDC2, KLHL1, KLHL12, KLHL18, KLHL2, KLHL22, KLHL23, KLHL24, KLHL31, KLHL7, KMT5C, KNTC1,
KPNA4, KRABD3, KRT10, KSR1, KSR2, KYNU, LAMA2, LAMA3, LAMA4, LAMA5, LAMB2, LAMB3, LAMP1, LAMP5, LAMTOR4, LANCL1, LANCL2, LAPTM4B, LARGE1, LATS2, LCMT1, LDHA, LDLRAD4, LEPR, LETM1,
LETMD1, LGALS8, LIFR, LIG3, LIMCH1, LIMK1, LIMS1, LIPA, LIPE, LIPG, LIPH, LIPJ, LMAN1, LMBR1, LMBRD1, LMBRD2, LMO1, LMO2, LMO3, LMO7, LMTK2, LNPK, LNX1, LOC112694756, LOC122539214,
LOC128031832, LOC128031833, LONP2, LONRF2, LONRF3, LOX, LOXL2, LOXL3, LPAR1, LPAR4, LPCAT2, LRBA, LRCH1, LRFN5, LRIG1, LRP11, LRP12, LRP1B, LRP2, LRP4, LRP8, LRPAP1, LRR1, LRRC1, LRRC27,
LRRC32, LRRC4, LRRC41, LRRC66, LRRC7, LRRC8A, LRRC8B, LRRC8E, LRRK2, LRRN1, LRRTM2, LRRTM3, LSAMP, LSM14A, LSM14B, LSM5, LSS, LTBP1, LTBP2, LTBP3, LTBR, LUC7L3, LUM, LYPD6, LYPD6B,
LYPLA1, LYRM1, LYSMD2, LYST, LZTFL1, MACIR, MACROD2, MAD2L1, MADD, MAEA, MAFG, MAGED1, MAGED2, MAGI1, MAGI2, MAGI3, MALSU1, MAMDC2, MAML1, MAML3, MAN1A2, MAN1C1, MAN2A2, MANSC1, MAOB,
MAP1A, MAP1LC3A, MAP2, MAP2K1, MAP2K4, MAP2K5, MAP3K1, MAP3K21, MAP3K8, MAP4K2, MAP4K3, MAP4K4, MAP6D1, MAP7D1, MAP7D3, MAPK10, MAPK6, MAPK8, MAPK8IP3, MAPK9, MAPKAPK2, MAPKBP1, MAPRE1, MAPRE2, MAPT,
MARCHF1, MARCHF3, MARCHF5, MARCHF8, MARF1, MARK1, MARVELD2, MAST1, MAST2, MAST4, MASTL, MATCAP2, MATN2, MATN3, MAU2, MB21D2, MBD6, MBIP, MBLAC1, MBLAC2, MBNL2, MBOAT1, MBOAT2, MBTD1, MBTPS2,
MCC, MCF2L, MCF2L2, MCFD2, MCM3, MCM4, MCM6, MCM8, MCPH1, MCTP1, MCTP2, MCTS1, MDC1, MDGA2, MDM4, MDN1, ME1, ME2, MEA1, MECOM, MED1, MED12L, MED14, MED17, MED20,
MED23, MEF2C, MEF2D, MEGF10, MEIS2, MELK, MEMO1, MEP1B, MEPE, MERTK, MEST, METAP2, METTL1, METTL25, METTL5, MEX3B, MFAP3L, MFF, MFN1, MFSD11, MFSD6, MFSD8, MGAT4A, MGME1, MGMT,
MGP, MIA3, MICAL2, MICAL3, MICU2, MICU3, MIGA1, MINPP1, MIPOL1, MIS18BP1, MITF, MLH3, MLIP, MLLT10, MLLT3, MLPH, MLST8, MLXIP, MLXIPL, MME, MMP16, MMS19, MMS22L, MMUT, MN1,
MNAT1, MNDA, MNS1, MOAP1, MOB1A, MOB4, MOBP, MOCS2, MOG, MON2, MORC2, MORF4L1, MORN4, MOSPD1, MOSPD2, MPHOSPH8, MPHOSPH9, MPLKIP, MPP1, MPP7, MPPED1, MPZL3, MRAP2, MRC1, MRE11,
MRNIP, MRO, MRPL12, MRPL16, MRPL19, MRPL20, MRPL3, MRPL33, MRPL44, MRPL50, MRPS11, MRPS15, MRPS16, MRPS22, MRPS34, MRPS5, MRS2, MRTFB, MRTO4, MS4A7, MSANTD2, MSANTD3, MSH2, MSL1, MSLN,
MSRB2, MTA1, MTA2, MTA3, MTCH2, MTFMT, MTFR1L, MTMR1, MTMR10, MTMR3, MTMR4, MTMR6, MTMR7, MTR, MTRES1, MTSS1, MTURN, MTX2, MX2, MYBPC3, MYCBP2, MYCN, MYEF2, MYH10, MYH15,
MYNN, MYO10, MYO1B, MYO1D, MYO1E, MYO5C, MYO6, MYO9A, MYOM1, MYT1L, MYZAP, MZT1, N4BP3, NAA15, NAA25, NAA30, NAA38, NAAA, NAALAD2, NAB1, NABP1, NADK, NAGLU, NAGPA, NAMPT,
NANS, NAP1L2, NAP1L3, NAP1L5, NAPEPLD, NARF, NARS1, NAT10, NAV1, NAV2, NAV3, NAXE, NBAS, NBEA, NBEAL1, NBPF1, NBPF12, NBR1, NCALD, NCAM2, NCAN, NCBP1, NCBP2AS2, NCBP3, NCEH1,
NCK1, NCOA1, NCOA4, NCOA5, NCOA6, NCOA7, NCOR1, NCS1, NDC1, NDC80, NDFIP2, NDRG2, NDRG3, NDST2, NDUFA10, NDUFA6, NDUFAF2, NDUFAF4, NDUFAF5, NDUFB1, NDUFS1, NDUFV2, NEB, NECAB1, NECAP1,
NECTIN2, NECTIN4, NEDD4, NEFH, NEFL, NEGR1, NEIL3, NEK4, NEK6, NEK9, NELFA, NELFCD, NELL1, NEMF, NEO1, NES, NETO2, NEU1, NEURL4, NEUROG2, NEXMIF, NEXN, NF1, NFASC, NFATC2,
NFATC3, NFKBIZ, NFRKB, NFX1, NFXL1, NFYA, NFYC, NGLY1, NHERF1, NHS, NHSL2, NIBAN1, NID1, NINL, NIPA2, NIPAL3, NIPAL4, NIPBL, NIPSNAP2, NIPSNAP3B, NKAIN2, NKRF, NKX3-1, NLGN1, NLGN2,
NLGN3, NLGN4X, NLGN4Y, NLRP2, NME1, NME1-NME2, NMNAT2, NNAT, NNT, NOC3L, NOL10, NOL11, NOL4L, NOL8, NOL9, NOLC1, NOP14, NOS1AP, NOTCH1, NOTCH3, NOVA1, NOVA2, NOX4, NPAT, NPEPL1,
NPEPPS, NPHP3, NPHP3-ACAD11, NPIPB12, NPIPB15, NPNT, NPRL3, NPTX1, NPTX2, NPTXR, NR2C2, NR2E1, NR2F2, NR3C2, NR4A3, NRAP, NRARP, NRAS, NRCAM, NRDC, NRF1, NRG2, NRP2, NRXN1, NRXN2,
NRXN3, NSA2, NSG1, NSL1, NSMAF, NSUN7, NT5C3A, NT5DC3, NT5E, NTNG1, NTNG2, NTRK3, NTSR2, NUAK1, NUBPL, NUCB2, NUDCD3, NUDT11, NUDT15, NUDT4, NUFIP1, NUMBL, NUP107, NUP133, NUP160,
NUP214, NUP58, NUP98, NUS1, NWD2, NXPE3, NXPH1, NXT1, NYAP2, NYNRIN, OBSCN, OBSL1, OCIAD2, OCLN, OCRL, ODF2L, ODR4, OGA, OGDH, OGFRL1, OGT, OLFM1, OLFM3, OLFM4, ONECUT2,
OPA1, OPCML, OPHN1, OPRD1, OPRK1, OPRL1, OR3A2, ORAI2, ORC2, ORC6, ORM1, ORM2, OS9, OSBPL11, OSBPL1A, OSBPL6, OSBPL8, OSCP1, OSGIN2, OSMR, OSTF1, OTOGL, OTUD3, OTUD5, OTUD6B,
OTX1, OXA1L, OXCT1, OXR1, OXSR1, P2RX7, P2RY12, P2RY2, P3H2, P3R3URF-PIK3R3, P4HA2, PABIR2, PABPC1, PACS2, PACSIN1, PAFAH1B2, PAFAH2, PAG1, PAIP1, PAIP2B, PAK1, PAK3, PAK4, PAK5, PALLD,
PALS1, PAM, PAN3, PANK1, PANK4, PANX1, PAPOLG, PAPPA, PAPSS1, PAQR7, PARD3B, PARP11, PARP12, PARP14, PARP2, PARP4, PARP6, PARP8, PATJ, PATZ1, PAWR, PAX9, PAXBP1, PAXIP1, PBRM1,
PBX3, PC, PCBD1, PCBP1, PCBP3, PCCB, PCDH12, PCDH17, PCDH18, PCDH19, PCDH20, PCDH7, PCDH8, PCDH9, PCDHA1, PCDHA10, PCDHA11, PCDHA12, PCDHA13, PCDHA2, PCDHA3, PCDHA4, PCDHA5, PCDHA6, PCDHA7
